KIAA0753 (Homo sapiens): relations recorded in curated interaction databases

KIAA0753 interacts with AARD (IntAct/BioGRID) [PMID 32296183]; ABLIM1 (BioGRID) [PMID 24613305]; ACTB (IntAct/BioGRID) [PMID 26496610]; AGBL4 (BioGRID) [PMID 36674791]; AIRIM (IntAct/BioGRID) [PMID 32296183]; ALMS1 (BioGRID) [PMID 24613305]; AMOT (BioGRID) [PMID 34079125]; ATG16L1 (BioGRID) [PMID 37689310]; BAG2 (IntAct/BioGRID) [PMID 26638075]; BHLHA9 (IntAct/BioGRID) [PMID 32296183]; BRPF1 (IntAct/BioGRID) [PMID 32296183]; CAMSAP1 (IntAct/BioGRID) [PMID 26638075]; CAMSAP2 (BioGRID) [PMID 34079125]; CAPN12 (BioGRID) [PMID 33961781]; CCDC138 (IntAct/BioGRID) [PMID 24613305, 26638075]; CCDC14 (IntAct/DIP/BioGRID) [PMID 26297806, 26496610, 26638075, 34079125]; CCDC15 (BioGRID) [PMID 24613305]; CCDC77 (IntAct/BioGRID) [PMID 26638075]; CCHCR1 (IntAct/BioGRID) [PMID 32296183]; CCP110 (BioGRID) [PMID 24613305]; CDK1 (BioGRID) [PMID 24613305]; CDK5RAP2 (DIP) [PMID 26297806]; CENPJ (IntAct/BioGRID) [PMID 26638075]; CEP120 (IntAct/BioGRID) [PMID 26638075]; CEP128 (IntAct/BioGRID) [PMID 26638075].
KIAA0753 interacts with CEP131 (IntAct/DIP/BioGRID) [PMID 24613305, 26297806, 26638075]; CEP135 (IntAct/BioGRID) [PMID 26496610, 26638075, 34079125]; CEP152 (DIP/BioGRID) [PMID 24613305, 26297806]; CEP162 (IntAct/BioGRID) [PMID 26638075]; CEP170 (IntAct/DIP/BioGRID) [PMID 26297806, 26638075]; CEP20 (IntAct/BioGRID) [PMID 26638075, 33961781]; CEP290 (IntAct/BioGRID) [PMID 26638075]; CEP350 (IntAct/BioGRID) [PMID 24613305, 26638075]; CEP43 (IntAct/BioGRID) [PMID 24613305, 26496610]; CEP44 (IntAct/BioGRID) [PMID 26638075]; CEP55 (IntAct/BioGRID) [PMID 24613305, 26638075]; CEP63 (IntAct/DIP/BioGRID) [PMID 24613305, 26297806, 26638075, 35709258]; CEP72 (IntAct/DIP/BioGRID) [PMID 24613305, 26297806, 26638075]; CEP89 (IntAct/BioGRID) [PMID 26638075]; CKAP2 (IntAct/BioGRID) [PMID 24613305, 26638075]; CNOT9 (BioGRID) [PMID 29395067]; CNTRL (IntAct/BioGRID) [PMID 26638075]; CSNK1E (IntAct/BioGRID) [PMID 26496610]; CSPP1 (IntAct/BioGRID) [PMID 24613305, 26638075]; CT55 (IntAct/BioGRID) [PMID 25416956]; DNAJB5 (BioGRID) [PMID 33957083]; DNAJC7 (IntAct/BioGRID) [PMID 26638075]; DVL1 (IntAct/BioGRID) [PMID 26638075]; DVL2 (BioGRID) [PMID 24613305]; ECD (IntAct/BioGRID) [PMID 26638075].
KIAA0753 interacts with ECH1 (IntAct/BioGRID) [PMID 26638075]; FAM120C (BioGRID) [PMID 29395067]; FAM161A (IntAct/BioGRID) [PMID 25416956]; FAM184A (BioGRID) [PMID 33957083]; GCC1 (IntAct/BioGRID) [PMID 25416956]; GOLGA1 (BioGRID) [PMID 34079125]; GOPC (BioGRID) [PMID 24613305]; GTSE1 (IntAct/BioGRID) [PMID 24613305, 26638075]; HAUS1 (IntAct/BioGRID) [PMID 26638075]; HAUS2 (IntAct/BioGRID) [PMID 26638075]; HAUS3 (IntAct/BioGRID) [PMID 26638075]; HAUS4 (IntAct/BioGRID) [PMID 26638075]; HAUS5 (IntAct/BioGRID) [PMID 26638075]; HAUS6 (IntAct/BioGRID) [PMID 26638075]; HAUS8 (IntAct/BioGRID) [PMID 26638075]; HGS (IntAct/BioGRID) [PMID 26871637, 32296183]; HNRNPU (IntAct/BioGRID) [PMID 30021884]; HOOK2 (IntAct) [PMID 34882091]; IKZF5 (IntAct/BioGRID) [PMID 28514442, 33961781]; KIAA0586 (BioGRID) [PMID 24613305]; KIF23 (DIP) [PMID 26297806]; KIF7 (IntAct/BioGRID) [PMID 26638075]; KIFC3 (IntAct/BioGRID) [PMID 32296183]; KIZ (BioGRID) [PMID 24613305]; KRT18 (BioGRID) [PMID 34079125].
KIAA0753 interacts with KRT19 (BioGRID) [PMID 34079125]; KRT8 (BioGRID) [PMID 34079125]; LATS1 (BioGRID) [PMID 34079125]; LCA5 (IntAct/BioGRID) [PMID 26638075]; LRRC49 (IntAct/BioGRID) [PMID 26638075]; LTV1 (IntAct/BioGRID) [PMID 26638075]; LUZP1 (IntAct/BioGRID) [PMID 26638075]; LZTS2 (BioGRID) [PMID 29395067]; MAGED1 (BioGRID) [PMID 24613305]; MAP7 (IntAct/BioGRID) [PMID 26638075]; MAP7D1 (IntAct/BioGRID) [PMID 26638075]; MAP7D2 (IntAct/BioGRID) [PMID 24613305, 26638075]; MAP7D3 (IntAct/BioGRID) [PMID 24613305, 26638075]; MED4 (IntAct/BioGRID) [PMID 25281560, 26638075]; MIB1 (BioGRID) [PMID 31462741]; MIS18A (IntAct/BioGRID) [PMID 26638075]; MKRN2 (BioGRID) [PMID 29395067]; MNS1 (IntAct/BioGRID) [PMID 32296183]; MOB2 (BioGRID) [PMID 37536630]; MOB3C (BioGRID) [PMID 37536630]; MPHOSPH9 (BioGRID) [PMID 24613305]; MRFAP1L1 (BioGRID) [PMID 33961781]; MRTFA (IntAct/BioGRID) [PMID 26638075]; MYO6 (IntAct/BioGRID) [PMID 29467281]; NDC80 (BioGRID) [PMID 34079125].
KIAA0753 interacts with NINL (IntAct/BioGRID) [PMID 26638075]; NME7 (IntAct/BioGRID) [PMID 26638075]; ODF2 (IntAct/BioGRID) [PMID 26638075]; OFD1 (IntAct/BioGRID) [PMID 24613305, 26496610, 26638075]; PATL1 (BioGRID) [PMID 29395067]; PCM1 (IntAct/DIP/BioGRID) [PMID 26297806, 26638075, 34079125]; PCNT (BioGRID) [PMID 34079125]; PIBF1 (IntAct/DIP/BioGRID) [PMID 24613305, 26297806, 26638075]; PJA1 (BioGRID) [PMID 24613305]; PJA2 (BioGRID) [PMID 24613305]; PLEKHA5 (IntAct/BioGRID) [PMID 26638075]; POC5 (IntAct/BioGRID) [PMID 24613305, 26638075]; PPP2R3C (IntAct/BioGRID) [PMID 26496610]; PRNP (BioGRID) [PMID 36543142]; PTPN22 (IntAct/BioGRID) [PMID 27880917]; PUM1 (BioGRID) [PMID 24613305]; RBM15 (BioGRID) [PMID 26638075]; RET (BioGRID) [PMID 26638075, 34079125]; RHOBTB1 (BioGRID) [PMID 31871319]; RNF19B (IntAct/BioGRID) [PMID 28514442, 33961781]; RNF214 (BioGRID) [PMID 29395067]; RNF6 (BioGRID) [PMID 26871637]; ROPN1 (IntAct/BioGRID) [PMID 32296183]; RPGRIP1L (IntAct/BioGRID) [PMID 26638075]; RYBP (IntAct) [PMID 34316702].
KIAA0753 interacts with SASS6 (BioGRID) [PMID 34079125]; SAV1 (IntAct/BioGRID) [PMID 24255178]; SEPTIN10 (BioGRID) [PMID 34079125]; SKA1 (IntAct/BioGRID) [PMID 26638075]; SKA2 (IntAct/BioGRID) [PMID 26638075]; SKA3 (IntAct/BioGRID) [PMID 26638075]; SMARCD1 (IntAct/BioGRID) [PMID 32296183]; SMG7 (BioGRID) [PMID 29395067]; SPAG5 (DIP/BioGRID) [PMID 24613305, 26297806]; SPICE1 (IntAct/BioGRID) [PMID 26638075]; SQSTM1 (BioGRID) [PMID 24613305]; SSX2IP (IntAct/BioGRID) [PMID 26638075]; STIL (BioGRID) [PMID 34079125]; STIP1 (BioGRID) [PMID 24613305]; STUB1 (IntAct/BioGRID) [PMID 24613305, 26638075]; SUOX (IntAct/BioGRID) [PMID 32296183]; SYNE3 (BioGRID) [PMID 34079125]; TBC1D31 (IntAct/BioGRID) [PMID 26638075]; TCHP (IntAct/BioGRID) [PMID 26638075, 32296183]; TDRD3 (BioGRID) [PMID 29395067]; TEAD4 (BioGRID) [PMID 25416956]; TIA1 (BioGRID) [PMID 29395067]; TNFRSF1B (BioGRID) [PMID 33961781]; TPGS1 (IntAct/BioGRID) [PMID 26638075]; TPTE2 (IntAct/BioGRID) [PMID 27880917].
KIAA0753 interacts with TRIM36 (IntAct/BioGRID) [PMID 26638075]; TRIM37 (BioGRID) [PMID 24613305, 32908313]; TTK (IntAct/BioGRID) [PMID 26638075]; TUBG1 (DIP) [PMID 26297806]; UBE2O (BioGRID) [PMID 24613305]; UNC45A (IntAct/BioGRID) [PMID 26638075]; USHBP1 (IntAct/BioGRID) [PMID 25416956]; VPS33B (BioGRID) [PMID 29778605]; WDR62 (IntAct/DIP) [PMID 26297806]; WDR83 (IntAct/BioGRID) [PMID 26638075]; WRAP73 (IntAct/BioGRID) [PMID 26638075]; XRN1 (IntAct/BioGRID) [PMID 26638075]; YWHAG (IntAct/BioGRID) [PMID 36931259]; YWHAH (IntAct/BioGRID) [PMID 36931259]; ZNF114 (IntAct/BioGRID) [PMID 25416956]; ZNF777 (IntAct/BioGRID) [PMID 32296183].
KIAA0753 is in a complex with CEP20 (CORUM) [PMID 26643951]; OFD1 (CORUM) [PMID 26643951].